Organism: Homo sapiens
Source: Human Phenotype Ontology gene annotations

Genes with this phenotype in their diseases (1):
- FDFT1 (farnesyl-diphosphate farnesyltransferase 1): squalene synthase deficiency (OMIM:618156, 1/1)

Phenotype: Elevated urine mesaconic acid level
The amount of mesaconic acid in the urine, normalized for urine concentration, is above the upper limit of normal.
Identifier: HP:6000465
Parent terms: is a Elevated urinary dicarboxylic acid level
